Organism: Sus scrofa
Source: Gene Ontology annotations
Aspect: biological process
Evidence codes: IBA biological aspect of ancestor; IEA electronic annotation

Genes annotated directly (1):
- GPR82 (G protein-coupled receptor 82): involved in, IBA

Genes annotated directly: involved in, IEA (11):
PGRMC2, LRP5, ABHD15, DYRK1B, ZNF516, FTO, SPTLC2, PAXIP1, GUCA2B, PPARGC1A, ARID5B

GO term: adipose tissue development
The process whose specific outcome is the progression of adipose tissue over time, from its formation to the mature structure. Adipose tissue is specialized tissue that is used to store fat.
Identifier: GO:0060612
Parent terms: is a connective tissue development; part of animal organ development
